Congenital hypoplasia of lung
Homo sapiens, Enrichr library DisGeNET

Set type: genes associated with a disease
Resource: https://www.disgenet.org

Genes (124):
MAP2K1, LCN2, NEK1, PHGDH, PAX5, FLNA, DYNC2I1, PSMD9, TP53, KIAA0586, MYOD1, ETFDH, GADL1, MUSK, ALG9, LTBP4, ACE, STRA6, WDR35, S100A2, NPHP3, PEX1, DHCR7, FASLG, ERBB4,
TICAM2, SLC26A2, SIRT1, ZMPSTE24, LMNA, BSG, MAPK3, TMED7-TICAM2, REN, PKHD1, DAPK1, KRAS, MCAT, TMED7, RAPSN, BMPER, NEK8, HSPG2, ADGRG6, RET, ETFA, CMA1, TNFSF10, EGFR, PIEZO2,
MCTP2, LEP, GHSR, PTH1R, FAM20C, AZIN2, CHRND, PAX2, ZNRD2, LIFR, LBR, SHH, CEP120, FREM2, PIGN, INVS, DOK7, MKS1, CDC45, TNF, GLE1, ROR2, DCTN6, ETFB, PARD6A,
RYR1, ITGA8, ATP5F1A, PYCARD, PKD1, FGF20, SETDB1, LUCAT1, NEK9, MKKS, FRAS1, RARB, SLC16A1, IFI27, NDST1, WNT4, MYL2, LCK, NFIB, TTF1, RAD51, EGF, NR3C1, AGTR1, CHRNG,
RASSF1, MCTS1, GLDN, NKX2-1, APOE, FGFR4, CC2D2A, WNT3, SFTPB, COQ7, GREB1L, ERBB2, KAT6B, COL2A1, CSF2, FHIT, CHRNA1, NIPBL, NFIA, AARS2, GRIP1, AGT, SPECC1L, TAPT1
